Organism: Homo sapiens
Source: Enrichr library lncHUB lncRNA Co-Expression
Set type: genes whose expression correlates most with the named gene across public RNA-seq samples
Resource: https://amp.pharm.mssm.edu/lnchub/

Genes (100):
A2ML1, ACER1, ALOX12, ANKRD31, ANXA1, AQP10, C15orf62, C6orf132, CAPN14, CERS3, CIMAP2, CLCA4, CNFN, CRCT1, CRNN, CRYBG2, CSTA, CSTB, CXCR2, CYSRT1, DENND2C, DYNAP, EMP1, ENDOU, ESPL1,
EVPL, FAM25A, GBP6, GLTP, GRHL3, GRPEL2, IL1RN, IL36A, IVL, KLK13, KRT13, KRT4, KRT78, LYPD3, MAB21L3, MAB21L4, MAL, MALL, MAP3K9, MS4A10, MUC21, MUC22, MXD1, NCCRP1, NIBAN2,
NLRX1, OTOP3, PADI1, PGLYRP3, PITX1, PKP3, PLEKHM1, PLEKHN1, PPL, PRSS27, PTK6, RAET1E, RAET1L, RHCG, RNF222, RNF223, RNF225, S100A14, S100A16, SCEL, SERPINB1, SERPINB10, SERPINB13, SERPINB2, SLC2A7,
SLURP1, SPINK5, SPINK7, SPRR1A, SPRR2A, SPRR3, SULT2B1, TCP11L2, TENT5B, TGM1, TGM3, TGM5, TMEM154, TMEM40, TMPRSS11A, TMPRSS11B, TMPRSS11D, TMPRSS11E, TMPRSS11F, TTC22, TTC9, VSIG10L, YOD1, ZNF185, ZNF750

Gene list: LINC00330
